Field CA1, stratum oriens
Mus musculus (genes given as human orthologs), Harmonizome dataset Allen Brain Atlas Adult Mouse Brain Tissue Gene Expression Profiles

Set type: tissue
Association: gene-tissue associations by differential expression of gene across tissues
Measurement: gene expression by in situ hybridization

High expression (230):
ZNF182, ZDHHC2, ARL15, ELFN2, FOXG1, CNIH2, DYRK2, FIBCD1, GPT2, SSTR4, ZRANB3, HUNK, GBP3, ARHGAP12, SPINK8, NMT1, GPR161, GRIN2A, LOC728637, CHRD, OR9Q1, IQGAP2, RIPOR1, KIF20A, GDF5,
CSTF2T, PKP2, RCHY1, TAS2R16, SLC9A2, DOCK4, PRRC1, ERCC1, CDC25B, SLC36A2, TMEM167B, GALNT9, CLOCK, IRAG2, ZER1, IGFBP4, DDHD2, RBM22, SERTM1, ARPC5, ZDHHC7, SH3RF1, LCLAT1, RAB8B, BAG5,
THPO, CTTN, KCTD13, PLXNA1, RGS14, TLE1, ENTREP2, BRD9, LYPLA2, MATN2, SLC35F5, GNA12, SLC8A1, KLK8, SEMA3E, MICAL2, NR3C2, OCIAD2, ZEB2, KCNJ6, TMEM200A, CCK, KSR1, DCTN2, CYP2R1,
B3GAT1, SEPTIN9, STIM2, ARHGAP39, EFNA3, CD8A, CD40, CAMTA2, TPM3, FBN2, ACTR3, LOXL4, TBC1D1, PPP1R15B, ZNF277, POLE4, CD47, NEUROD6, SIPA1L3, PRKCB, MSTN, FAAH, THBS4, NUPR2, MIA2,
ATP2B1, TRPM8, ADCY9, PFN1, BCL11A, SLC46A1, EGLN3, LPL, USP46, TFDP2, EPHA7, SLC39A1, MTMR1, KIF1C, USP25, PPM1E, GPR162, LARGE1, HIPK4, CECR2, FOXN4, ALOX12B, PJA2, PIP5K1A, NAA35,
NAT14, ADNP2, ROS1, MYLIP, PLPBP, ARF3, PFKL, RUNX2, CDH11, IPMK, FAM131A, TRPC4, BRAF, ELK4, GABRA2, GSE1, LIMCH1, CCNG2, DUSP6, YIPF3, KHDRBS3, ABHD17C, PDE11A, TLE4, CGA,
LUZP2, RB1, MLLT3, KRAS, ABI2, MAK16, MAN1A1, FLAD1, UBE2G2, LMO1, ISCA1, RNFT2, EXOC6B, NBEA, ROCK1, GNAQ, LCT, APBB1IP, SLC7A13, DNAH9, CACNG8, RYR2, KIAA1191, ANKRD12, NEMP1,
HARBI1, ICA1, GPD2, TCF4, CCNA1, GALNTL6, ZNF236, GPBAR1, PARP1, PDE1A, XTBD1, PTPRU, GRPEL2, GNG10, MRPL53, PRPF39, CTSG, GSTK1, FBXL5, NRXN1, MRGPRX2, TUT7, SH3BP5, MATR3, CPE,
HSD17B4, CTRB2, EPHA4, NUMBL, TRIM6, CHRM3, ATP13A3, TNFRSF25, GPM6A, PTEN, PLPP6, NDEL1, ZFC3H1, SUSD6, ARHGEF25, CPOX, NR4A3, LRFN2, ROCK2, RELL1, IPO11, RNF2, SLC1A1, BCL9, MALSU1,
SLC14A2, ADAM15, SINHCAF, DIO3, RNFT1

Low expression (236):
ZDHHC19, ZNF580, NR2F2, TAS2R46, RAPGEF6, MAGEB1, CD48, SLC8B1, PUDP, DTNA, PLA2G4A, LILRB4, MBD5, RIT2, SKAP1, CDHR1, RASA4, GP9, TINAGL1, OGFOD3, C1QTNF3, BMX, HTR7, IQCF1, SLC6A12,
SYNGR4, LCA5L, LEF1, CCR2, C16orf78, PDP2, LYZL4, ZCCHC4, KRCC1, HOXB13, YIPF7, TBC1D4, PRUNE2, ENTPD2, ETNPPL, LY6G6D, GPR6, SLC9B2, CYP39A1, TLR2, TAP1, TDRD1, AMBN, WDR38, TREX2,
CAMK2D, AQP7, SLC25A31, ZNF618, TMEM181, COL6A6, GLRA3, LIPE, VAT1L, GRIN3B, BPIFA3, FXYD3, NPHP3, TAS1R3, EPPIN-WFDC6, DSCAM, PIGV, MBD3L1, PRDM6, ASB4, MGST2, MYL9, GSTCD, ZFP82, SPP1,
PEAR1, EFEMP1, MYLK, DNAAF2, GLDN, C1orf50, TRMT1L, PDGFRL, CFAP206, TMEM145, EBF3, BPIFA1, RPL12, LFNG, GRIA4, BRS3, ITGB3BP, PDE6D, GPR153, WEE2, NELL1, PBX1, TINAG, AMY2B, ITGAD,
UNC13D, OR56A4, ITGA10, PCSK6, LYZ, ACER3, RRAD, SLC25A24, ECE2, CCR3, OTOP3, IMPG2, RAD51AP1, ACSM4, SRXN1, ATOH1, TMC7, TBC1D9B, ACLY, SLC10A2, FERMT3, ITIH5, DNAJC19, SH3TC1, NRG2,
TIMM22, ELMO1, GABRG1, DNAJC5G, COX16, SLC4A3, PAPPA, CTNNA3, HEATR6, GNGT1, COL4A6, TNRC6A, CRISPLD2, GBE1, CCNO, IQCB1, TNS2, BHMT2, HLX, SHISA9, KRT7, MYC, CYTIP, FCGRT, MCM8,
ITGA3, COLEC12, ANO6, SMARCA2, TTC39A, POLK, CCL1, ISL1, DLST, ZFHX3, CLDN7, CASKIN2, TMEM207, KRT26, ITGA2, GJD4, PLIN4, IQCK, DDHD1, IL2RG, SPMAP2L, PDGFRB, MYOM2, RIMOC1, TKTL1,
FBXO3, BNC2, FBXW10, ZNF627, APC2, OR10V1, CNTFR, BCAR1, FAM162B, A2M, MPZL2, SAMHD1, RPTN, ATP2C2, EPPIN, XIAP, SARDH, ADGRE5, MICAL3, UBD, SPATA20, STRA13, CAVIN1, FXYD4, SLAMF1,
IGSF3, RLIG1, BTC, C16orf95, SYNE1, ARHGAP30, ASB12, LCOR, LAMA3, GRB7, PLPP4, SLC12A3, LGALS9B, AANAT, FAM20C, CD74, OR8I2, LOC730159, SLC8A3, EVL, NAT1, GK2, RBIS, SLC45A2, PKD1L3,
AHNAK, ABCA3, ISOC1, SYCP2, FCER1G, GGACT, CDHR2, CMC2, CCR4, CLHC1, POLD1
